Organism: Mus musculus
Source: miEAA, GO Annotations indirect mature

microRNAs (17):
mmu-miR-129-5p, mmu-miR-298-5p, mmu-miR-136-5p, mmu-miR-758-3p, mmu-miR-152-3p, mmu-miR-146b-5p, mmu-miR-541-5p, mmu-miR-148a-3p, mmu-miR-340-5p, mmu-miR-7b-5p, mmu-miR-146a-5p, mmu-miR-204-5p, mmu-miR-211-5p, mmu-miR-9-5p, mmu-miR-148b-3p, mmu-miR-450b-5p, mmu-miR-324-3p

microRNA set: negative regulation of hydrolase activity (GO:0051346)
